Organism: Homo sapiens
Source: ChEA3 tissue library, hematopoietic
Content: genes co-expressed with the factor in samples of this tissue

Co-expressed genes (300):
THBS4, P2RY2, TBCK, ZEB1, RP11-101E5.2, RASL10A, FAM3D, RP11-767L7.1, ANXA2P3, MED26, RP11-395M19.1, OR51B2, AC007560.1, AC006326.3, RP11-278L15.7, EEFSEC, ARSFP1, POPDC2, RIC1, SLC1A4, CD79B, TBCAP3, RANP5, RP11-384C12.1, FAM74A3,
MARCHF7, OSGEP, HBP1, PRIM1, CTD-2410N18.1, FIBP, VN1R84P, TMPRSS3, MTG2, UGDH, AC017080.1, MCM5, UGT2A1, RP11-667M19.4, MTND2P15, MGMT, CCM2, RP11-162P23.2, RPL6P7, VSIG10, GAPDHP42, BCRP3, EIF4E2P2, IL17A, ANXA2P1,
PTEN, GARIN2, ANXA2P2, AC013262.1, CBX5P1, IFI35, VDAC1P5, RP1-19N1.1, CCNB1IP1P2, BCRP2, RPL21P75, FAM231D, RP11-1006G14.3, GABPB1, TRIM5, RP11-25H11.1, PRDX2P2, RP11-253E3.1, CPB1, RPS15AP32, HMGB1P39, LY96, CCDC71, RPS3AP26, RP11-360D2.2,
GIN1, RP11-50D9.1, ZNF473, IL18R1, TTC9B, RPS3AP5, AC005251.3, RP4-800M22.1, RP11-526D8.11, CMTM4, AC010468.1, ATP5F1AP8, PMCH, PLGRKT, POLD2P1, RPL7P6, TAT, HECTD3, CFTR, TIMMDC1, RP11-507E23.1, CHCHD7, RPL3P5, AB019441.29, VDAC1P6,
SPRED1, LRRC8E, KCNA3, RP11-332O19.2, RPL21P39, RP11-885L14.1, EEF1A1P8, LYLDT1, HMGB3P30, NSD3, VDAC1P2, MRPL44, MBNL2, PCF11, RPL3P2, YWHAZP5, EXOC2, TLCD1, FBXL8, ACTP1, RPL3P7, ARPC3P1, CAPNS2, RP11-26H16.1, ATP5MGL,
AC007969.5, GSTP1P1, CAVIN4, CTD-2583A14.1, FER1L4, PHTF2, RAB22A, RP11-69L16.5, MTND1P3, RPL13AP7, TLR5, RP11-366M4.1, GSG1, RPL35P2, PKD2, RP11-118H4.1, RPS3AP6, EEF1GP5, RP11-215A21.2, PRKN, CMB9-22P13.1, MTND1P29, STRBP, RPL35P4, LONRF2,
ENO1P1, AC079250.1, ITGAE, COX17, AP1B1P1, GAPDHP2, CTD-2192J16.15, IFTAP, RP11-242C24.2, APOC1P1, EEF1A1P14, AKAP11, MTND1P4, RP1-278E11.3, TUBBP1, SYNJ2BP, MORF4L2P1, SAP18P2, TMEM177, RBM26, SH3YL1, HMGB3P26, ACTG1P11, ACTG1P2, RPL30P4,
RP11-339A7.1, AC010677.5, FAM204A, RNPC3, PDZD2, EEF1A1P13, OCIAD2, RP11-355O1.7, FAM124B, SAP18, RP11-369G6.2, ACTBP12, NDST4, RP11-16F15.2, AC079150.2, EEF1A1P19, SNRPB2, LRFN3, AC025750.5, RPL13AP20, RSRC1, RPS7P11, CTC-451P13.1, RP11-492M23.2, RP3-423B22.5,
RPL21P122, SLC17A8, MTND1P8, ZNF462, RP4-612B18.1, TMEM130, RP11-232L2.1, HERC2P9, DHRS9, SLC5A5, NPPC, KRT18P23, NIPBL, COX6C, SRP72P2, EIF4BP2, TAC4, ATP6V1G1P4, RPLP0P6, RP11-613M5.2, RP11-347C12.3, LPCAT4, RP11-777J24.1, RPL7P44, USP24,
RPL9P3, MDC1, RPL21P11, AGBL4, B3GALT5, KCNA10, EEF1A1P16, RP11-563H6.1, AC004938.5, DAZ4, RP11-270C12.3, RP11-621K7.1, ALDH1L1, RANP6, EEF1A1P7, RPL7P9, RP11-244F12.1, AC091633.2, RPL37P1, SLC25A45, DEPDC1, RPL5P3, MCMDC2, EEF1A1P6, AC016712.2,
RPL17P2, EEF1A1P9, EEF1A1P11, RNF111, INTS5, PROM2, RP11-25I15.1, CLBA1, GTF2B, ZNF8, PYGM, RP11-642D6.1, CLEC2D, RPS26P15, CAB39L, ZNF34, PRDM16, HAUS5, VDAC1P11, PTMAP8, EEF1A1P22, TUBB3P1, RPS27AP1, CHCHD5, RPL21P119,
RP13-585F24.1, RP11-1042B17.2, RPL21P33, EIF4EP1, ZNF606, RP11-572P18.1, RPL21P120, RP11-496H15.2, H3P6, GOLGA6L1, TPT1P6, TTLL9, GGT6, RP11-51O6.1, ZRSR2, RPL24P4, RP11-435F17.1, RPL4P5, CD109, EEF1A1P38, RPL10P3, RPL23, KDM5A, RP11-209A2.1, RP11-4M23.4

Transcription factor: BBX (BBX high mobility group box domain containing)
